Set: Chondrosarcoma
Species: Homo sapiens
Database: Harmonizome dataset CTD Gene-Disease Associations
Description: A slowly growing malignant neoplasm derived from cartilage cells, occurring most frequently in pelvic bones or near the ends of long bones, in middle-aged and old people. Most chondrosarcomas arise de novo, but some may develop in a preexisting benign cartilaginous lesion or in patients with ENCHONDROMATOSIS. (Stedman, 25th ed). A malignant mesenchymal tumor arising from cartilage-forming tissues involving the bones. It affects middle-aged to elderly adults, and the pelvic bones, ribs, shoulder girdle, and long bones are the most common sites of involvement. Most chondrosarcomas arise de novo, but some may develop in a preexisting benign cartilaginous lesion. (Experimental Factor Ontology, EFO_0000333)
Link: http://ctdbase.org/detail.go?type=disease&acc=MESH:D002813
Set type: disease
Association: gene-disease associations by manual literature curation
Measurement: association by literature curation

Genes (2):
- EXT1 (exostosin glycosyltransferase 1)
- COL2A1 (collagen type II alpha 1 chain)
